negative regulation of microtubule polymerization
Danio rerio, Gene Ontology annotations

Any process that stops, prevents, or reduces the frequency, rate or extent of microtubule polymerization.

Identifier: GO:0031115
Synonyms: down regulation of microtubule polymerization; down-regulation of microtubule polymerization; downregulation of microtubule polymerization
Parent terms: is a negative regulation of microtubule polymerization or depolymerization; is a regulation of microtubule polymerization; is a negative regulation of protein polymerization; is a negative regulation of supramolecular fiber organization
Regulates: negatively regulates microtubule polymerization
Aspect: biological process
Evidence codes: IBA biological aspect of ancestor; IEA electronic annotation

Genes annotated directly (2):
- tbcd (tubulin folding cofactor D): involved in, IEA
- inpp5jb (inositol polyphosphate-5-phosphatase Jb): involved in, IBA
